Organism: Homo sapiens
Source: Probes & Drugs

Targets (13):
- CA6 (carbonic anhydrase 6): inhibitor; biochemical pActivity 6.14
- CA1 (carbonic anhydrase 1): inhibitor; biochemical pActivity 4.9
- CA9 (carbonic anhydrase 9): inhibitor; biochemical pActivity 6.39
- CA14 (carbonic anhydrase 14): inhibitor; biochemical pActivity 6.19
- CA7 (carbonic anhydrase 7): biochemical pActivity 6.36
- CA13 (carbonic anhydrase 13): biochemical pActivity 6.16
- CA5A (carbonic anhydrase 5A): biochemical pActivity 6.21
- CA12 (carbonic anhydrase 12): inhibitor; biochemical pActivity 6.43
- CA4 (carbonic anhydrase 4): inhibitor; biochemical pActivity 6.35
- CA3 (carbonic anhydrase 3): biochemical pActivity 6.22
- CA5B (carbonic anhydrase 5B): biochemical pActivity 6.24
- CA2 (carbonic anhydrase 2): biochemical pActivity 4.46
- CA15: biochemical pActivity 6.18

Compound: Hexamethylene diamine
